GO term: disulfide oxidoreductase activity
Species: Xenopus tropicalis
Database: Gene Ontology annotations
Description: Catalysis of the reaction: substrate with reduced sulfide groups = substrate with oxidized disulfide bonds.
Identifier: GO:0015036
Synonyms: disulphide oxidoreductase activity
Parent terms: is a oxidoreductase activity, acting on a sulfur group of donors
Child terms with annotated genes: protein-disulfide reductase activity (23); glutathione disulfide oxidoreductase activity (10); thiol oxidase activity (5)
Aspect: molecular function
Evidence codes: IBA biological aspect of ancestor; IEA electronic annotation; ISS sequence or structural similarity

Genes annotated directly (4):
- dnajc10 (DnaJ heat shock protein family (Hsp40) member C10): enables, IEA
- tmx1 (thioredoxin-related transmembrane protein 1): enables, IBA
- tmx2 (thioredoxin related transmembrane protein 2): enables, ISS; IBA
- tmx4 (thioredoxin-related transmembrane protein 4): enables, IBA

Further genes annotated to more specific terms (29):
- glrx2 (glutaredoxin 2)
- txnrd1 (thioredoxin reductase 1)
- XB5961763 (uncharacterized XB5961763)
- txndc12 (thioredoxin domain containing 12 (endoplasmic reticulum))
- tlr12 (toll-like receptor 12)
- selenot (selenoprotein T)
- gfer (growth factor, augmenter of liver regeneration)
- glrx (glutaredoxin)
- LOC100498068 (thioredoxin)
- LOC100498224 (thioredoxin)
- ero1a (endoplasmic reticulum oxidoreductase alpha)
- txn (thioredoxin)
- txndc17 (thioredoxin domain containing 17)
- qsox1 (quiescin sulfhydryl oxidase 1)
- coa7 (cytochrome c oxidase assembly factor 7)
- clic1 (chloride intracellular channel 1)
- qsox2 (quiescin sulfhydryl oxidase 2)
- LOC100498331 (glutathione S-transferase omega-1)
- XB5909790 (MGC80314 protein)
- nxn (nucleoredoxin)
- txnrd3 (thioredoxin reductase 3)
- txnrd2 (thioredoxin reductase 2)
- ero1b (endoplasmic reticulum oxidoreductase beta)
- gsr (glutathione reductase)
- gsto1 (glutathione S-transferase omega 1)
- pdia6 (protein disulfide isomerase family A member 6)
- txn2 (thioredoxin 2)
- chchd4 (coiled-coil-helix-coiled-coil-helix domain containing 4)
- gsto2 (glutathione S-transferase omega 2)
